Structure: iridoblast
Species: Danio rerio
Database: Alliance of Genome Resources curated wild-type expression
Description: A non-terminally differentiated cell that originates from the neural crest and differentiates into an iridophore.
Identifier: ZFA:0005328
Parent terms: is a anatomical entity; is a cell
Aspect: zebrafish anatomy

Genes expressed here (5):
- ltk (leukocyte receptor tyrosine kinase): (Pharyngula:Prim-15, RNA in situ) PMID:30811380; (Pharyngula:Prim-15, RNA in situ) PMID:30286071; 4 more
- pnp4a (purine nucleoside phosphorylase 4a): (Pharyngula:Prim-5, RNA in situ) PMID:33439865; (Pharyngula:Prim-15, RNA in situ) PMID:30286071; 1 more
- mitfa (melanocyte inducing transcription factor a): (Pharyngula:Prim-15, RNA in situ) PMID:30286071
- tfec (transcription factor EC): (Pharyngula:Prim-25, RNA in situ) PMID:33439865; (Pharyngula:Prim-25, RNA in situ) PMID:21932325; 6 more
- sox10 (SRY-box transcription factor 10): (Pharyngula:Prim-5, RNA in situ) PMID:30286071; (Pharyngula:Prim-15, RNA in situ) PMID:30286071
